Organism: Homo sapiens
Source: ChEA3 tissue library, ovary
Content: genes co-expressed with the factor in samples of this tissue

Co-expressed genes (300):
MEIG1, PRDX2P2, PLA2G2C, AZU1P1, RP11-486O13.3, IGHV3-25, RPL12P30, IGLL3P, RP11-46B11.2, C1DP4, TRAF6P1, TRIM63, PGAM1P12, MTND5P27, CFAP144P2, GPR101, RP11-312J18.5, RPS10P20, RPL7AP73, OR7E111P, AC000374.1, RP11-485M7.1, RP11-341G5.2, MTND1P8, OR4A48P,
AL365273.1, AL356585.1, AL356585.2, GCNT1P1, BNIP3P27, RP11-490H24.5, NDUFAF4P1, PGAM1P9, RP11-369G6.2, GEMIN8P4, HNRNPA1P53, CARD8, ENPP7P12, DDX11L9, PGAM1P10, RPAP1, RP11-77K12.7, CARM1LP, RP11-757G14.3, CTD-2102P23.1, MTCO1P11, SIRPD, GAPDHP47, BNIP3P37, GAPDHP70,
ASMT, RP11-113A11.1, RP11-456J20.1, PHB1P5, TREH, RP3-347M6.2, RP11-464D20.2, CAV3, AC010240.2, RP11-52B19.10, GNPDA2, RP11-474D14.2, RP11-1G11.2, PGAM1P6, FTLP14, RP11-386M24.4, MAP1LC3BP1, CBX1P2, ZNF705D, GABRB2, NUDT7, MYL4, RP11-686D22.7, RP11-446E24.4, LL0XNC01-116E7.5,
RP11-455G16.1, FAM9A, RP11-409C19.2, RP11-124D2.7, SIRT2, RP11-325E14.5, ZNF418, RP11-631M6.2, RP11-1099M24.7, RP11-145E5.5, CTD-2248H3.1, PTMAP4, TTF1, RP11-229P13.27, AC092798.2, PNLIPP1, C9orf78, ABHD1, RP11-570L14.1, LL0XNC01-16G2.1, RP1-95L4.2, RP11-603B24.1, ATF4P3, ASB11, RBM28,
MTHFD2P1, GBA1LP, POLR3GP1, CELP, MTCO1P18, FABP5P11, IGHV1OR15-3, CDHR3, VSX1, RP11-163E9.2, AL135791.1, GAPDHP38, RP13-582O9.6, KBTBD12, TAL1, RP11-655B23.1, FAM8A6P, AC067945.3, ZBTB8OSP2, AHCYP7, RP11-266I3.1, RP11-797H7.1, KLF4P1, KARS1P3, NDE1P2,
COG7, RP11-791G16.2, RPL5P13, SUCLG2P4, AC006116.27, MDS2, TEX9, GGT8P, TAF3, TLK1, RP11-10L12.2, HMGCLL1, TGFBR3, KCTD11, YBX1P10, ANXA2R, RP11-192C21.1, TMPRSS7, RP3-375P9.2, USP17L15, RP11-678L1.1, PABPC1P1, MPZ, USB1, DCAF1,
SPAG8, TAS2R64P, BPIFB4, AP000357.4, ZNF660, CRADD, RP13-75G22.1, MYL6P5, NOL6, GAPDHP55, CFAP73, ZMAT1, CTD-3006G17.2, PXDC1, TBC1D3, TRAPPC6B, ENTPD4, NALCN, MACIR, TMEM143, RWDD4P2, SLC4A5, RP11-381E24.1, RP11-275F13.3, TBL1Y,
TBC1D3C, TRIM21, AK8, RP11-249L21.4, UBE2MP1, PDSS1P1, TTLL9, ACTG1P20, NUDT22, RP11-321N4.5, TSLIG1, IGKV1D-37, GOT2, ELOCP33, RP11-134E15.2, RP11-471B18.1, SPIN2A, TMEM80, TEX14, PRKACA, RP11-63K6.1, KIAA0408, KCNK17, RP11-788M5.3, USP17L19,
RP11-341N2.5, ERLEC1P1, CKS1BP6, NUP160, ZBTB3, TLE1, BDH2P1, ATAT1, ALDH5A1, CTAGE3P, GTF2IP11, SMIM21, ASPRV1, HSP90AB4P, LINC00680, BCRP2, CTC-232P5.4, AC016894.1, AC013470.8, TATDN1P1, MLLT6, RP11-322E11.1, CLEC17A, IGHV4-34, UCP3,
SERBP1P5, OR52N2, CRACDL, TEX47, AL354822.1, STX16-NPEPL1, RP11-267J23.4, SMARCAL1, SLC60A2P1, CH507-9B2.4, SOWAHD, MDGA1, PTTG2, NAV3, RAPGEF2, RP11-480I12.9, ZNF574, RP11-315D13.1, KRT18P63, IGHV1OR15-9, CCL8, PITPNM2, C20orf96, CH17-60O17.11, IGHVII-44-2D,
RXYLT1, ANKRD7, EBF1, VPS35L, SPATA21, ARHGAP35, HACL1, GRK4, DUX4, IGHVII-62-1, FER, MCM6, KCTD9P5, MEIS2, KCNA7, RP11-380I10.3, RNF185, RP11-1415C14.4, GRIP2, CCSER1, ADGRB3, DLGAP1, OR2A15P, OR2P1P, BTN2A2,
CRTC3, RP11-326I11.1, CYP2C19, IDSP1, CCR8, C1QTNF8, FBXO25, VSIG1, RP11-407P15.2, ATXN7L1, PAX7, TMED1, CD8A, SYN3, TGM6, MS4A5, DYNLL1P2, SGPP2, SLC7A9, LYPD5, TMPRSS11B, IRF2, TMEM134, RP11-126O22.9, CYCSP23

Transcription factor: TBX19 (T-box transcription factor 19)
